DIS3L
Homo sapiens, miEAA, miRTarBase mature

microRNAs (57):
- hsa-miR-150-5p
- hsa-miR-4438
- hsa-miR-373-3p
- hsa-miR-93-5p
- hsa-miR-302a-3p
- hsa-miR-520b-3p
- hsa-miR-5589-5p
- hsa-miR-520h
- hsa-miR-186-3p
- hsa-miR-6855-5p
- hsa-miR-675-5p
- hsa-miR-4731-5p
- hsa-miR-6783-3p
- hsa-miR-520a-3p
- hsa-miR-671-3p
- hsa-miR-192-5p
- hsa-miR-4772-3p
- hsa-miR-215-5p
- hsa-miR-519d-3p
- hsa-miR-4638-5p
- hsa-miR-520d-3p
- hsa-miR-1236-3p
- hsa-miR-3170
- hsa-miR-512-3p
- hsa-miR-372-3p
- hsa-miR-939-3p
- hsa-miR-106b-5p
- hsa-miR-302e
- hsa-miR-526b-3p
- hsa-miR-6741-3p
- hsa-miR-6852-5p
- hsa-miR-18a-3p
- hsa-miR-5193
- hsa-miR-106a-5p
- hsa-miR-4707-3p
- hsa-miR-302d-3p
- hsa-miR-520c-3p
- hsa-miR-7151-3p
- hsa-miR-4466
- hsa-miR-6742-3p
- hsa-miR-6890-3p
- hsa-miR-6807-5p
- hsa-miR-20a-5p
- hsa-miR-193b-5p
- hsa-miR-520e-3p
- hsa-miR-1307-3p
- hsa-miR-7155-5p
- hsa-miR-17-5p
- hsa-miR-520g-3p
- hsa-miR-1304-3p
- hsa-miR-6881-3p
- hsa-miR-20b-5p
- hsa-miR-302c-3p
- hsa-miR-877-3p
- hsa-miR-1343-3p
- hsa-miR-4284
- hsa-miR-302b-3p
